Transcription factor: ZNF226 (zinc finger protein 226)
Species: Homo sapiens
Database: ChEA3 tissue library, endocrine glands
Content: genes co-expressed with the factor in samples of this tissue

Co-expressed genes (300):
EPS15P1 HMGB1P4 AC005176.2 BLACE SPATA1 SH2D7 GOLGA2P9 POTEJ RPL13AP2 ENAM POU6F2 RGS13 RPL34P18 NANOGNB OSGIN1 BECN1 FATE1 ANKRD19P FTLP1 RP11-365F18.3 RP1-274L7.4 RP11-20O24.1 TMEM60 MSRB2 AKR1B1P1
EEF1B2P1 RP11-439L8.2 MOBP SV2B AC009961.2 RP11-114G11.3 RP11-420K14.6 ZNF454 MTND2P21 RP11-76E16.2 CTD-2620I22.2 AC004987.9 ARRDC5 RP11-597A11.3 AC018865.5 CTC-428G20.1 MED15P7 BPIFA1 RP11-405L18.4 MED15P1 OR4A46P AC073869.2 RP1-172I22.1 RP11-210H10__A.1 GAPDHP75
MMAB RPL29P3 GALT RP11-569G9.7 RPL23AP81 ST13P19 RP11-404G16.2 GS1-388B5.1 EEF1A1P15 RP11-685B14.1 MTCP1 RP3-423B22.5 ACTG1P12 ARHGAP26 RP11-863K10.4 TUBBP9 TUBB8P8 GOLGA8G HMGN1P38 GOLGA6L4 MTND2P29 ST13P13 EIF4A2P4 HSPA8P5 RP11-467L13.5
FYRD1 COX6B1P4 COX7A2P1 RPL21P122 RPL21P32 RP11-296A18.5 SCGB3A2 AC083873.4 PRDM6 RP11-12A2.1 RP11-119H12.1 C11orf65 TTC23L SMIM30 RP11-229P13.27 RNF7P1 CHCHD2P5 OSCP1 RP11-204C16.4 GOLGA8S CTD-2643K12.1 AL161905.1 ZNF662 PLK5 EVPLL
SPATA24 NCOR1P1 RP11-144C15.2 CCL15-CCL14 NUTM2G MPHOSPH6 UTF1 PRAMEF19 PRDX1P1 RP11-30B1.1 RPS4XP5 RP13-444K19.1 RAX2 RP11-136I13.1 PIERCE2 RPSAP9 FTLP2 OR11K1P LRRC25 NPM1P37 EEF1B2P6 SNX5P1 RPL7AP66 RP11-330L19.1 KLRC4-KLRK1
LENG9 RP11-494K3.2 PTMAP4 ZNF836 COX6B2 TIMM13 SIRT3 RPSAP14 RP11-447H19.3 RTL8B CTB-47B8.1 LILRB1 MPV17 LSMEM2 FTLP14 TARBP2 RP1-181J22.1 EEF1A1P36 ACOT1 RPS2P32 ZRANB3 KMO AKR1A1 RPL5P1 CCL3L3
RPL26P30 RPL7P19 PEX39 AIFM3 DPY30 POFUT3 LRRC37A7P METTL17 BCRP2 RPS4XP7 CYYR1 GTF3C5 RP11-435F17.1 RPL13AP5 CTNND2 EIF4BP7 TXNDC17 LINC02898 SUPT3H RP1L1 LA16C-60G3.7 MUC4 NGLY1 IAH1 OLFML1
SAXO5 COX20P1 UXT MRPL53 WASHC1 SNCG NDUFAB1 SCGB2B2 RPL26L1 RPL26P19 MEA1 RP11-507E23.1 RPS7P14 GOLGA8F LRG1 KCNE1 MTERF2 CDADC1 ZNHIT3 TIMM8BP2 CRADD RPS2P28 FGF9 MRPS7 RPL13AP6
AK9 GSTA2 GRB14 MGST2 RP11-122G18.7 GAPDHP44 PARP16 RPS7P1 BRI3BPP1 BORCS7-ASMT KCNH6 RP4-778K6.1 LDHAP4 WDR20 RP11-831H9.11 SLC51A RPS2P7 DERA SNU13 LDHAP7 APPL2 RPL7AP34 AC091493.1 IFT27 ERCC3
ZNF610 EXOSC1 RPS4XP8 CASP9 MRPL1 HDAC8 ABC7-42391500H16.4 RP11-624L12.1 AC008132.13 HIGD2A SFXN4 MTATP8P2 AL135787.1 RP11-274E7.2 STX16-NPEPL1 RP11-16F15.2 CIB2 GLT8D1 TRAPPC2L RPL15P3 PSMG3 CSTB C9orf152 WASHC3 TUBE1
RP11-253E3.1 RP11-371E8.4 IPPK RP11-162P23.2 WASH7P AKR7A2 RBKS CPN2 RP11-79P5.10 PPP5D1P CRYL1 RPS3AP26 RP11-480I12.9 FANK1 RPL7AP4 ATF4P4 PMS1 TOR2A TLCD3B RP1-76C18.1 RP11-266L9.6 ACOT8 TATDN1 XXYAC-YRM2136_A.2 MRPS18C
ADGRD2 GABRA1 RPUSD3 NSL1 CDC26 RP11-146N23.1 SMUG1 RPL7P1 SAT2 NNAT RPL37P6 BTF3L4P2 CHCHD2 FFAR1 ANKS4B SLC35H1 HOXA6 RAMACL DENND10 LRTOMT SMIM19 ISY1 METTL5 RP11-193H5.8 RP11-235E17.2
